# THAP3 (THAP domain containing 3)

Organism: Homo sapiens
Source: ChEA3 tissue library, urinary
Content: genes co-expressed with the factor in samples of this tissue

Co-expressed genes (300):
PRPF31, ZNF205, AK1, SRA1, CCNQ, ARL6IP4, GFER, GPS2, MYG1, ZNF593, ATG101, CBY1, OR7E38P, SAPCD1, MDP1, SULT1A3, EMC9, MRPL36, NOL12, MRPL46, MBLAC1, OVCA2, RP11-195F19.5, RNF166, EMG1,
RP13-512J5.1, SPNS1, SMIM26, RCN1P2, ZNF32, MYL6B, EEF2KMT, TEN1, MTX1, RP11-392E22.9, RP11-108M9.5, E2F4, MED8, MBL1P, SNF8, RFPL3S, CHMP4A, SERGEF, RP11-795F19.5, POLR1H, POMT1, NEURL4, NKX6-2, BCL7C, CYP4F25P,
RBFA, NRN1L, MSH5-SAPCD1, DNAAF19, OR7E126P, OGFOD2, EIF2B4, WHR1, AC245100.1, GS1-259H13.13, VMA12, FAM187A, LARP6, ZCCHC18, RP11-96L14.7, PPIEL, JMJD8, MTLN, TUBA8, RPS10P2, TSTD3P, DEF8, EOLA2, EEF1D, ZDHHC4,
INCA1, AP000347.4, MRPS2, CCL27, C16orf46, AGAP10P, AC009120.3, FAM90A1, FAM86FP, AC010547.9, C1QTNF9B, TEX21P, FAM86EP, RP11-756A22.7, RP11-81A22.5, PRR13P2, FAM86HP, THTPA, DUS2, TZMP1, UCHL3, SYNJ2BP-COX16, RP11-340E6.1, REP15, WASHC2FP,
RP3-461F17.3, RP11-23J9.7, RP11-104G3.2, ANG, MED27, ULK4P1, RP11-643G16.4, SRP54-AS1, PTCHD3P1, RP11-574K11.31, FAM161B, CH17-13I23.3, FAM238A, IDSP1, ATE1OSP, RP11-763B22.3, ENPP7P1, DEFB109D, PPP1R35, RP5-937E21.8, C3orf80, CTXN2, SMURF2P1, GLUD1P2, PFN1P3,
FAM187B2P, MIPEPP3, AP003419.11, RP11-301M17.1, BMS1P21, RPS4XP16, CDIPTOSP, RP11-89K11.1, AC131097.4, LGALS9DP, AC055876.1, KDM8, PPP1R2P1, NUDT7, AP002884.2, NPPA, SIGLEC22P, EEF1DP7, AC018804.6, H3P4, CDK3, RP11-402G3.3, AC213203.1, RP11-505K9.4, CWC15,
RP11-551L14.8, PGBD4P3, RP11-134G8.6, CTD-2285G11.1, RPL23AP53, MRPL35P3, ST6GALNAC6, RP4-777O23.3, RPSAP41, RP11-343C2.9, RP11-369J21.13, RP11-193F5.4, AC243587.1, HMGN2P5, RP4-614O4.11, MISFA, NUP210P3, GFOD3P, RP11-382B18.5, RP11-402G3.5, RP11-77K12.5, CTD-2313N18.7, LA16C-306E5.2, AC138028.1, RFPL1,
AC016582.2, RP11-474N8.9, RP11-508N22.9, RP11-303G3.6, NUPR2, PARP4P3, RAB3A, RP3-465N24.5, GCSHP3, CHMP6, CCDC192, RAB40AL, BTNL10P, RP11-403I13.9, BRD3OS, RP11-403P17.5, RPS21P4, XX-FW81066F1.2, RP11-84A14.6, AC007272.3, TRGV1, PKD1L3, RIOX1, TRGV2, BMS1P7,
SPTLC1P1, OR52H2P, HCG27, ZNF705EP, STRIP1, AC023908.1, RP11-586K12.13, ST7, RP11-236F9.2, RP11-407P15.1, SUGT1P1, RP11-123K3.4, CR848007.2, TMEM256, FAM90A2P, ANTXRLP1, FADD, C3orf86P, RP11-727A23.1, TMEM191A, ENO4, RP11-27I1.4, PHF24, AC005779.2, ULK4P2,
AC130709.1, C14orf180, RP11-885B4.2, BMS1P12, ZBTB45, ULK4P3, RPS18P9, ZNF705A, RP11-506K19.1, GOLGA8M, NBDY, RP11-403F21.4, GPN1, AC090958.5, RP11-119D9.4, TBC1D26, OR5AH1P, PFN1P8, ABHD16A, RPL23AP34, EXO5, GPR162, TMEM265, EEF1DP2, PFN1P4,
DEFB109B, PFN1P6, SNAPC5, RP1-37E16.12, RP11-266K4.1, RP11-157L3.6, RP11-848G14.2, PGA5, CH17-478G19.2, METTL17, DCP1A, OR52V1P, LBX2, ILK, CTC-295J13.3, HMGB1P35, RP11-213G2.1, CH17-385C13.2, PDE4DIPP4, ADAM21, TDH, MRPS31P4, TEX12, RP11-727A23.8, RP1-302G2.5,
SNUPN, VPS11, NOS2, RNASE4, GJA9, OR7E47P, RP11-23J9.6, GPR79P, CHRM1, IFITM4P, INHCAP, TRGV3, ZNF57, TPTE2P3, CATSPERZ, ALX3, HCG22, U47924.6, RP11-73B2.6, CEP164P1, ARSLP1, RP11-472I20.5, AC092835.2, RP11-404P21.9, AC144568.4
